Senior-Loken syndrome 8
Rattus norvegicus, Alliance of Genome Resources disease annotations

A Senior-Loken syndrome that has material basis in homozygous or compound heterozygous mutation in the WDR19 gene on chromosome 4p14.

Identifier: DOID:0061282
Synonyms: SLSN8
Parent terms: is a Senior-Loken syndrome
Evidence codes: IEA electronic annotation

Associated genes (1):
- Wdr19 (WD repeat domain 19): implicated via orthology, IEA based on WDR19 (Hsa)
